Fructose Metabolism
Homo sapiens, SMPDB, Enrichment Map gene sets

Identifier: SMP0012445

Genes (12):
- CYFBP
- At1g48430
- FBA4
- At2g31390
- SDHB (succinate dehydrogenase complex iron sulfur subunit B)
- PFP-ALPHA1
- CTIMC
- XYLA
- FKFBP
- HK1 (hexokinase 1)
- PFKM (phosphofructokinase, muscle)
- PFP-BETA1
